Organism: Nakaseomyces glabratus CBS 138
Source: Gene Ontology annotations
Aspect: biological process
Evidence codes: IEA electronic annotation

Genes annotated directly (1):
- CAGL0L10538g: acts upstream of or within, IEA

GO term: pantothenate biosynthetic process
The chemical reactions and pathways resulting in the formation of pantothenate, the anion of pantothenic acid. It is a B complex vitamin that is a constituent of coenzyme A and is distributed ubiquitously in foods.
Identifier: GO:0015940
Synonyms: pantothenate anabolism; pantothenate biosynthesis; pantothenate formation; pantothenate synthesis; vitamin B5 biosynthesis; vitamin B5 biosynthetic process
Parent terms: is a pantothenate metabolic process; is a water-soluble vitamin biosynthetic process; is a modified amino acid biosynthetic process; is a monocarboxylic acid biosynthetic process
